Set: Intervertebral Disc Degeneration
Species: Homo sapiens
Database: Harmonizome dataset DisGeNET Gene-Disease Associations
Description: The presence of degenerative changes of intervertebral disk. (Human Phenotype Ontology, HP_0008419)
Link: https://www.disgenet.org/browser/0/1/0/C0158266
Set type: disease
Association: gene-disease associations curated from genetic association studies
Measurement: genetic association by data aggregation from genome-wide association and other genetic association studies

Genes (286):
MC5R, TYRP1, AHSA1, PRL, MAP2K6, TUG1, PPM1D, ADAMTS1, EEF2, TP63, HIF1A, MCAM, GRN, ACTB, EPAS1, GRAP2, PIK3CG, TRPC3, TCF7L2, IVD, KIAA1217, HTRA1, ICAM1, GSR, FOXC2,
TNFAIP6, HAPLN1, POSTN, MMP2, MT-CO2, YAP1, NGFR, LDHA, WNT5A, SIRT1, SMAD1, HPSE, TIMP1, TLR2, EZH2, LILRB1, PTGS2, ADAMTS7, CCL3, NOS1, YWHAZ, MMP14, TNFRSF11A, NOTCH2, RREB1,
CILP, FAF1, MATN3, GPC6, RPS23, FOS, EGFR, MAP3K9, ACAN, DDIT4, VEGFA, DDIT3, ASIC3, CTNNB1, SETD2, TRPV4, AQP3, TRPC6, RAB7B, ADAMTS4, IAPP, TNF, SIRT2, IL1RN, SIRT3,
TFEB, PTH1R, SPG7, COL1A1, ADGRG6, IL18RAP, DGCR2, KRT5, RELA, PPARGC1A, PDLIM7, SESN3, TIMP3, NFE2L2, RETN, ADAMTS5, GORASP1, TNFRSF11B, TLR4, LGALS3, ASPSCR1, BAK1, SOST, WNK1, SOX9,
DCTN4, TFAP2A, PTEN, OPA1, ASPN, P2RX7, EIF1, MAPK1, TIGAR, PRKN, IGFBP6, XYLT1, KHDRBS1, AMH, TXNIP, FSTL1, GAS1, IL1B, PIK3CD, BRD4, FTO, CXCL8, NPPA, LTF, GTF2H1,
CAV1, PIK3CB, GDF6, COL2A1, BDNF, SMURF2, HMOX1, KLF5, PIEZO1, SRR, MUC1, IL16, TGFB1, ANGPTL8, ATP7A, TAC1, THBS2, SHOX2, RNF19A, CCL4, COXFA4L2, SLC25A12, MMP13, HGD, IL17A,
YWHAB, IL6, CALCR, CA12, JAG2, PPARG, IL21, RPL10, SQSTM1, NOTCH1, MTOR, TNFSF10, MGP, PTH, MMRN1, MYD88, EGLN3, SIRT6, APOE, CRK, CSGALNACT1, LAMP2, SRGN, CSF1R, RASSF7,
SIM2, EDN1, FASLG, MMP16, AIMP2, PHLPP1, NFIX, MMP1, ANGPT2, SULF1, XIAP, SOD2, IL10, CDK9, VMA21, MAPK3, IL22, ADH1B, DMD, IDH2, CASP1, ERRFI1, PON1, FLNB, COL11A2,
HOXD10, JUNB, GLI1, WNT11, DCT, CPQ, RAB7A, EGLN1, NGF, GABPA, KRT8, E2F4, IGF1, HMGB1, GDF5, FOXO3, CALCA, MAPK14, CD74, STAT3, IDH1, COL9A2, NFAT5, EPHB2, CSF1,
SMAD3, CASP3, RANBP2, IL13, CASP9, FAS, RHOBTB2, JUND, SUMO2, COL3A1, LMNA, JUN, COL9A3, IL37, TSHZ3, FN1, NUP62, CDKN1B, LEP, MC3R, BMP7, CSMD1, CDA, NLRP3, SPARC,
CCN3, CD38, IL1A, MMP3, PECAM1, CCN2, BCL2, ADAMTS3, POLDIP2, BMP2, TBPL1, GAP43, BECN1, AR, LIF, NRF1, COMT, SERPINE2, GRB10, RIPK1, IGFBP3, AKT1, PGP, FOSB, VDR,
FOXO1, IGFBP5, SPP1, SYT1, BEST1, MMP9, SHOX, IGF1R, PIK3CA, BGN, PLXNA1
